microRNA set: CKAP4
Species: Homo sapiens
Database: miEAA, NPInter mature

microRNAs (126):
hsa-miR-101-3p, hsa-miR-1183, hsa-miR-1202, hsa-miR-1206, hsa-miR-1224-3p, hsa-miR-1226-3p, hsa-miR-125b-1-3p, hsa-miR-126-3p, hsa-miR-1278, hsa-miR-128-3p, hsa-miR-1284, hsa-miR-129-2-3p, hsa-miR-1297, hsa-miR-1323, hsa-miR-1324, hsa-miR-133a-3p, hsa-miR-133b, hsa-miR-139-3p, hsa-miR-144-3p, hsa-miR-145-3p, hsa-miR-153-3p, hsa-miR-15a-3p, hsa-miR-181d-5p, hsa-miR-183-3p, hsa-miR-186-3p,
hsa-miR-193b-3p, hsa-miR-196b-3p, hsa-miR-199a-5p, hsa-miR-199b-3p, hsa-miR-199b-5p, hsa-miR-200a-3p, hsa-miR-200b-3p, hsa-miR-200c-3p, hsa-miR-205-3p, hsa-miR-2053, hsa-miR-216a-3p, hsa-miR-26a-2-3p, hsa-miR-26b-3p, hsa-miR-27a-3p, hsa-miR-27b-3p, hsa-miR-302b-3p, hsa-miR-302d-3p, hsa-miR-3065-3p, hsa-miR-30a-3p, hsa-miR-30b-3p, hsa-miR-30c-1-3p, hsa-miR-30d-3p, hsa-miR-30e-3p, hsa-miR-3148, hsa-miR-3153,
hsa-miR-3157-5p, hsa-miR-3160-3p, hsa-miR-3163, hsa-miR-3190-5p, hsa-miR-3194-5p, hsa-miR-320a-3p, hsa-miR-320b, hsa-miR-320c, hsa-miR-320d, hsa-miR-330-3p, hsa-miR-340-3p, hsa-miR-3681-3p, hsa-miR-4255, hsa-miR-4277, hsa-miR-4282, hsa-miR-429, hsa-miR-4326, hsa-miR-449c-3p, hsa-miR-450b-3p, hsa-miR-485-3p, hsa-miR-495-3p, hsa-miR-497-3p, hsa-miR-499a-3p, hsa-miR-503-5p, hsa-miR-513a-3p,
hsa-miR-513b-5p, hsa-miR-513c-5p, hsa-miR-514b-3p, hsa-miR-518c-3p, hsa-miR-518f-3p, hsa-miR-520g-3p, hsa-miR-520h, hsa-miR-539-5p, hsa-miR-541-3p, hsa-miR-545-3p, hsa-miR-548a-3p, hsa-miR-548a-5p, hsa-miR-548b-3p, hsa-miR-548c-3p, hsa-miR-548d-3p, hsa-miR-548f-3p, hsa-miR-548g-3p, hsa-miR-548h-5p, hsa-miR-548i, hsa-miR-548j-5p, hsa-miR-548k, hsa-miR-548l, hsa-miR-548n, hsa-miR-548o-3p, hsa-miR-548t-5p,
hsa-miR-548u, hsa-miR-548w, hsa-miR-548x-3p, hsa-miR-549a-3p, hsa-miR-556-3p, hsa-miR-559, hsa-miR-579-3p, hsa-miR-580-3p, hsa-miR-582-3p, hsa-miR-589-3p, hsa-miR-590-3p, hsa-miR-595, hsa-miR-615-3p, hsa-miR-629-3p, hsa-miR-641, hsa-miR-664a-3p, hsa-miR-671-3p, hsa-miR-7-1-3p, hsa-miR-7-2-3p, hsa-miR-708-3p, hsa-miR-766-3p, hsa-miR-877-3p, hsa-miR-9-3p, hsa-miR-937-3p, hsa-miR-99a-3p,
hsa-miR-99b-3p
